# protein methylesterase activity

Organism: Gallus gallus
Source: Gene Ontology annotations
Aspect: molecular function
Evidence codes: IBA biological aspect of ancestor; IEA electronic annotation

Catalysis of the reaction: protein amino acid methyl ester + H2O = protein amino acid + methanol.

Genes annotated directly (1):
- PPME1 (protein phosphatase methylesterase 1): enables, IEA; IBA

Identifier: GO:0051723
Synonyms: protein carboxylic ester hydrolase activity
Parent terms: is a carboxylic ester hydrolase activity; is a catalytic activity, acting on a protein
